Phenotype: Malpighian tubule primordium
Species: Drosophila melanogaster
Database: FlyBase phenotype annotations (phenotypic class, or the anatomical structure affected)
Description: A(n) primordium that develops into some Malpighian tubule tip cell primordium and some Malpighian tubule main body primordium. It develops from some inclusive hindgut primordium.
Identifier: FBbt:00000442
Parent terms: is a developing embryonic structure; is a primordium; is a posterior ectoderm derivative; part of early extended germ band embryo

Genes whose perturbation gives this phenotype (10):
- csw (corkscrew): csw<5> PMID:8948575
- fand (fandango): fand<k04221> PMID:9927461
- fkh (fork head): fkh<unspecified>
- hkb (huckebein): hkb<unspecified> PMID:28306126
- Kr (Kruppel): Kr<2> PMID:28306126
- N (Notch): N<55e11> (germline clone) PMID:7821213
- Pex1 (Peroxin 1): Pex1<s4868> (embryonic stage 15) PMID:21669930
- tll (tailless): tll<1>
- wal (walrus): wal<k14036> PMID:9927461
- wg (wingless): wg<l-17> PMID:10625542
